mood disorder
Homo sapiens, Harmonizome dataset GAD Gene-Disease Associations

A cognitive disorder that involves an excessive, irrational dread of everyday situations. (Human Disease Ontology, DOID_3324)

Set type: disease
Association: gene-disease associations curated from genetic association studies
Measurement: genetic association by data aggregation from genome-wide association and other genetic association studies

Genes (9):
GABRA1, DRD4, ABI3BP, MAOA, GABRG2, HTR1A, ADCY9, SLC6A4, TPH1
